Organism: Homo sapiens
Source: Enrichr library Rummagene kinases
Set type: gene sets mined from supplementary tables of open-access papers
Resource: https://rummagene.com/

Genes (27):
- RAB8A (RAB8A, member RAS oncogene family)
- ZC3H18 (zinc finger CCCH-type containing 18)
- NAB2 (NGFI-A binding protein 2)
- CRYGS (crystallin gamma S)
- SUPT5H (SPT5 homolog, DSIF elongation factor subunit)
- ZNF532 (zinc finger protein 532)
- ZNF24 (zinc finger protein 24)
- BCS1L (BCS1 ubiquinol-cytochrome c reductase complex chaperone)
- SDHAF1 (succinate dehydrogenase complex assembly factor 1)
- HPGD (15-hydroxyprostaglandin dehydrogenase)
- NRDC (nardilysin convertase)
- CWC25 (CWC25 spliceosome associated protein)
- HMGCR (3-hydroxy-3-methylglutaryl-CoA reductase)
- URB2 (URB2 ribosome biogenesis homolog)
- TRA2A (transformer 2 alpha homolog)
- PSME2 (proteasome activator subunit 2)
- KIF24 (kinesin family member 24)
- SYNE2 (spectrin repeat containing nuclear envelope protein 2)
- NSUN5P2 (NSUN5 pseudogene 2)
- MTR (5-methyltetrahydrofolate-homocysteine methyltransferase)
- MACIR (macrophage immunometabolism regulator)
- TMEM69 (transmembrane protein 69)
- CREG2 (cellular repressor of E1A stimulated genes 2)
- GNPTG (N-acetylglucosamine-1-phosphate transferase subunit gamma)
- NSUN5 (NOP2/Sun RNA methyltransferase 5)
- BTF3L4 (basic transcription factor 3 like 4)
- OGFOD1 (2-oxoglutarate and iron dependent oxygenase domain containing 1)

Gene list: PMC3853418-1756-8935-6-34-S3.pdf-40-LRRK1 LRRK1
Study: PMC3853418
